ANKRD26 (Homo sapiens): relations recorded in curated interaction databases

ANKRD26 interacts with ACTR3 (BioGRID) [PMID 34079125]; AFDN (BioGRID) [PMID 34079125]; AHNAK (IntAct/BioGRID) [PMID 30021884]; AMOT (IntAct/BioGRID) [PMID 24255178, 34079125]; ANAPC2 (BioGRID) [PMID 34079125]; ANKRD28 (IntAct/BioGRID) [PMID 23414517]; ANLN (BioGRID) [PMID 31586073]; APBB1 (IntAct) [PMID 24284412]; ARID1A (BioGRID) [PMID 35271311]; ARL13B (BioGRID) [PMID 35844135]; B3GAT1 (BioGRID) [PMID 34079125]; BBS1 (IntAct) [PMID 27107012]; BICD1 (BioGRID) [PMID 28718761]; BRCA1 (BioGRID) [PMID 22990118]; C11orf52 (BioGRID) [PMID 34079125]; CANX (IntAct/BioGRID) [PMID 30021884]; CAV1 (BioGRID) [PMID 34079125]; CBX2 (IntAct/BioGRID) [PMID 21282530]; CBX4 (BioGRID) [PMID 21282530]; CCDC40 (IntAct/BioGRID) [PMID 28514442, 33961781]; CDC42 (BioGRID) [PMID 31871319]; CEP128 (IntAct/BioGRID) [PMID 26638075]; CEP135 (BioGRID) [PMID 34079125]; CEP63 (IntAct) [PMID 35709258]; CEP89 (IntAct/BioGRID) [PMID 26638075].
ANKRD26 interacts with CFTR (IntAct) [PMID 36012204]; CNTRL (IntAct/BioGRID) [PMID 26638075]; CORO1C (IntAct/BioGRID) [PMID 30021884]; CTNNA1 (BioGRID) [PMID 34079125]; CTNNB1 (BioGRID) [PMID 34079125]; CXADR (BioGRID) [PMID 34079125]; DIRAS3 (BioGRID) [PMID 34079125]; DNAJC5 (BioGRID) [PMID 33957083]; DPP4 (BioGRID) [PMID 34709727]; EBAG9 (BioGRID) [PMID 34079125]; EPB41L4A (BioGRID) [PMID 34079125]; EZR (BioGRID) [PMID 34079125]; FAM9B (BioGRID) [PMID 33961781]; FGFR1 (IntAct/BioGRID) [PMID 35384245]; FGFR4 (IntAct/BioGRID) [PMID 35384245]; FLOT1 (BioGRID) [PMID 34079125]; GJA1 (BioGRID) [PMID 34079125]; GJD3 (BioGRID) [PMID 34079125]; GOLGA1 (BioGRID) [PMID 34079125]; GOLT1B (BioGRID) [PMID 35271311]; H1-5 (IntAct/BioGRID) [PMID 30021884]; HOOK2 (IntAct) [PMID 34882091]; HRAS (IntAct) [PMID 30194290]; JUN (IntAct) [PMID 25609649]; KCNE3 (BioGRID) [PMID 33961781].
ANKRD26 interacts with KCNJ2 (IntAct) [PMID 32541000]; KCNK3 (IntAct) [PMID 36012204]; KRAS (IntAct/BioGRID) [PMID 30194290, 30639242, 34079125]; KRT18 (BioGRID) [PMID 34079125]; KRT19 (BioGRID) [PMID 34079125]; KRT8 (BioGRID) [PMID 34079125]; LATS1 (BioGRID) [PMID 34079125]; LCK (BioGRID) [PMID 34079125]; LTK (IntAct/BioGRID) [PMID 35384245]; LURAP1 (BioGRID) [PMID 33961781]; LYN (BioGRID) [PMID 34079125]; MAPRE1 (BioGRID) [PMID 34079125]; MARCKS (BioGRID) [PMID 34079125]; MED4 (IntAct/BioGRID) [PMID 25281560]; MIB1 (BioGRID) [PMID 31462741]; MIF (BioGRID) [PMID 35271311]; MKRN2 (BioGRID) [PMID 29395067]; NAA40 (BioGRID) [PMID 33916271]; NCKAP5 (BioGRID) [PMID 33961781]; NDC80 (BioGRID) [PMID 34079125]; NDEL1 (IntAct/BioGRID) [PMID 28514442, 33961781]; NIN (BioGRID) [PMID 28718761]; NINL (BioGRID) [PMID 28718761]; NRAS (IntAct/BioGRID) [PMID 30194290]; NRP1 (BioGRID) [PMID 34709727].
ANKRD26 interacts with NTRK2 (IntAct/BioGRID) [PMID 35384245]; OCLN (BioGRID) [PMID 34079125]; PARD3 (BioGRID) [PMID 34079125]; PCM1 (IntAct/BioGRID) [PMID 26638075, 34079125]; PFN1 (BioGRID) [PMID 34079125]; PKHD1 (BioGRID) [PMID 34079125]; PRKAR1A (IntAct/BioGRID) [PMID 26186194, 28514442, 33961781]; PTK2 (BioGRID) [PMID 34079125]; PTPN11 (IntAct) [PMID 35384245]; RAB11A (BioGRID) [PMID 34079125]; RAB35 (BioGRID) [PMID 34079125]; RAB9A (BioGRID) [PMID 35271311]; RAC1 (BioGRID) [PMID 31871319]; RAC3 (BioGRID) [PMID 31871319]; RALBP1 (IntAct/BioGRID) [PMID 28514442, 33961781]; RB1CC1 (BioGRID) [PMID 34226595]; RBM26 (IntAct/BioGRID) [PMID 30021884]; RET (BioGRID) [PMID 26638075, 34079125]; RHOA (BioGRID) [PMID 31871319]; RHOB (BioGRID) [PMID 34079125]; RHOC (BioGRID) [PMID 31871319]; RHOD (BioGRID) [PMID 31871319]; RHOF (BioGRID) [PMID 31871319]; RHOG (BioGRID) [PMID 31871319]; RHOH (BioGRID) [PMID 31871319].
ANKRD26 interacts with RHOJ (BioGRID) [PMID 31871319]; RHOQ (BioGRID) [PMID 31871319]; RHOU (BioGRID) [PMID 31871319]; RHOV (BioGRID) [PMID 31871319]; RND1 (BioGRID) [PMID 31871319]; RND2 (BioGRID) [PMID 31871319]; RND3 (BioGRID) [PMID 31871319]; RNF43 (BioGRID) [PMID 34702444]; SASS6 (BioGRID) [PMID 34079125]; SEPTIN10 (BioGRID) [PMID 34079125]; SFN (IntAct/BioGRID) [PMID 36931259]; SLC2A8 (BioGRID) [PMID 35271311]; SOX2 (BioGRID) [PMID 34732716]; STAU1 (BioGRID) [PMID 36232890]; STIL (BioGRID) [PMID 34079125]; STX4 (BioGRID) [PMID 34079125]; STX6 (BioGRID) [PMID 34079125]; STX7 (BioGRID) [PMID 34079125]; SYCE1 (BioGRID) [PMID 33961781]; SYNE3 (BioGRID) [PMID 34079125]; VIRMA (BioGRID) [PMID 29507755]; VPS35 (BioGRID) [PMID 35271311]; WASF2 (BioGRID) [PMID 35271311]; WDR3 (BioGRID) [PMID 35271311]; YWHAB (IntAct/BioGRID) [PMID 36931259].
ANKRD26 interacts with YWHAE (IntAct/BioGRID) [PMID 36931259]; YWHAG (IntAct/BioGRID) [PMID 36931259]; YWHAH (IntAct/BioGRID) [PMID 36931259]; YWHAQ (IntAct/BioGRID) [PMID 36931259]; YWHAZ (IntAct/BioGRID) [PMID 36931259]; ZFPL1 (BioGRID) [PMID 34079125].